# DNA geometric change

Organism: Macaca mulatta
Source: Gene Ontology annotations
Aspect: biological process
Evidence codes: IEA electronic annotation; ISS sequence or structural similarity

The process in which a transformation is induced in the geometry of a DNA double helix, resulting in a change in twist, writhe, or both, but with no change in linking number. Includes the unwinding of double-stranded DNA by helicases.

Genes annotated directly (6):
- BLM (BLM RecQ like helicase): involved in, IEA
- HMGB1 (high mobility group box 1): involved in, ISS
- HMGB2 (high mobility group box 2): involved in, ISS
- HMGB3 (high mobility group box 3): involved in, ISS
- MTERF1 (mitochondrial transcription termination factor 1): involved in, IEA
- WRN (WRN RecQ like helicase): involved in, IEA

Identifier: GO:0032392
Parent terms: is a DNA conformation change
